microphthalmia with limb anomalies
Mus musculus, Alliance of Genome Resources disease annotations

A syndrome that is characterized by autosomal recessive inheritance of bilateral or unilateral clinical anophthalmia or microphthalmia and synostosis, syndactyly, oligodactyly and/or polydactyly that has material basis in homozygous mutation in the SMOC1 gene on chromosome 14q24.

Identifier: DOID:0060861
Synonyms: anophthalmia-syndactyly; anophthalmia-syndactyly syndrome; anophthalmia Waardenburg syndrome; Anophthalmos-syndactyly; anophthalmos with limb anomalies; MLA
Parent terms: is a autosomal recessive disease; is a Waardenburg syndrome
Evidence codes: IEA electronic annotation; TAS traceable author statement

Associated genes (1):
- Smoc1 (SPARC related modular calcium binding 1): implicated, TAS (Smoc1<Tn(sb-lacZ,GFP)IR3.PV384Jtak>) PMID:21194678; TAS (Smoc1<tm1a(EUCOMM)Wtsi>) PMID:21750680 | implicated via orthology, IEA based on SMOC1 (Hsa)
